Organism: Homo sapiens
Source: ChEA3 tissue library, pancreas
Content: genes co-expressed with the factor in samples of this tissue

Co-expressed genes (300):
AC016700.6, CIB3, VAPB, RNF17, ENTHD1, FABP5P3, GSTA6P, CTB-31N19.4, CMPK1, AC069368.3, HSF5, RP11-294C11.5, TRAV12-2, TRIM49D2, CLEC20A, AKR1C7P, ADPRH, C5orf52, OCM, MPP7, ITGB1, CNBD1, LOC100421166, PTGES3P1, TSPO2,
TATDN2P1, KIR2DS4, IGLV9-49, SLC9A9, SYNRG, USP9YP14, RP11-798K23.5, RHBDD1, PTPRA, THEM5, GUCY1B1, KIR3DS1, CTD-3088G3.4, RP11-181C21.4, ACVR1, NEK7, TRAV1-2, TEC, CCR3, AC090094.1, WDR64, MAPRE2, PPTC7, ELOVL7, CAB39,
PLAAT4, OR5AO1P, RP11-54D18.4, XXBAC-BPG170G13.31, TMSB4XP1, IGKV2D-23, SLC24A3, OR13C6P, NCOA4, RP11-781M16.1, ACTR6P1, DDO, RP11-429P7.1, MTPN, IGHV3-53, FABP5P10, MYCT1, PCGF5, RSU1, GNA13, CASC3, CRYBB2, TMEM154, TRAJ23, TRAV8-6,
DEFA8P, SMPD4P1, FAM3C2P, AC011515.2, CH17-64J14.6, RP11-382M14.1, MBNL1, IGKV2D-24, RP11-320A16.1, GTF2A1, ABI3BP, SH2D1B, PTGER4P2, XXBAC-BPG181B23.6, PSMA8, PRUNE1, OR2C3, IRAK3, AC006116.22, RP11-241J12.3, GS1-345D13.1, RP11-290H9.2, IGLV3-27, DDX11L1, AC093616.4,
CTD-3105H18.16, BCAS2P1, BMX, CSGALNACT2, P2RY10, HSFY2, SPINK8, DIRC3, ACTG1P22, RPL23AP42, ENOX2, PTGDR, CCNY, ADORA3, CAMP, CLK2P1, HDAC9, TREML4, RAB6A, GTF2A1L, NBR1, CTD-2547E10.6, SAP30L, TRBV7-2, SLAIN2,
GABPA, RP11-56M3.1, PICALM, ASB5, ARMH3, SHOC2, ST8SIA6, LRRC77P, SLC7A11, C12orf42, TREML3P, DDX11L16, PRAMEF2, RP5-1055C14.6, VAMP7, C6orf62, AP000275.65, MAP3K7CL, COMMD3-BMI1, RP11-1396O13.15, GBP3, TRPC6, SETD3, TXK, RNF19B,
RP4-576H24.2, PRKG1, ARB2A, FAM13B, SDR42E1P4, RAB8B, KCTD10, TRBV5-1, RP11-335G20.7, KIF2A, MYL4, ABI1, IGKV1D-13, CLK3P2, GLRA4, TRBV29-1, CLC, PLA2G4A, AC005682.6, TTC9, ENDOD1, RAD51AP2, IL11, CTD-2547E10.3, ADAM20P3,
SRPX2, KCTD20, OSBP, SERPINB3, NXNP1, RASA1, TSLIG3B, LIMCH1, LEPR, BPIFB3, USP32, BICRAL, CEACAM21, AC103563.4, TLR5, POT1, GLCE, FAM114A2, SDR42E1P3, SSU72L5, CFAP161, VAV3, SCFD2, ACSL4, EFL1,
PNMA1, TCF15, STX19, FBXO47, ASXL2, RNF11, GPRC6A, TRIM53CP, ITGB3, PRAMEF20, CH17-8C20.4, CD68, CNOT6L, SNX18, IRX4, TBATA, AC003002.4, NET1, AP000705.8, LYSMD3, ENKUR, ATP5F1AP1, ASPH, RP11-64D22.5, TTC33,
ATE1, GFI1, MAP3K5, QTMAN, BCL2, OR13D3P, DAMA-236L13.19, EFCAB14, AL022345.7, ATP7A, UBE2Q2, HMGB3P17, EDEM1, PPP2R5E, PGGT1BP1, DGKK, FAM3C, OR8G3, PLS1, PAGE2B, CH17-431G21.1, MSN, CREB1, DGKG, RASSF5,
MED1, PPP3R1, MSL2, AGGF1, SRGAP2D, H2AC15, LRRC37A16P, CGGBP1, PPM1A, BTLA, CDK14, CFAP58, ZMAT2, RPSAP41, MORC3, PRAMEF7, AKT3, NR3C1, SERINC3, KDM1B, PGLYRP1, IFNAR1, ANKRD40, STK39, SMG8,
SAMSN1, LACC1, DCTN4, ACBD3, MBP, TXLNB, HNRNPFP1, MFSD1, KLHL2, EMC2, CTD-2514C3.1, Z83313.1, JAM3, RP11-371E8.4, SDR42E1P2, MAGEB5, ARL15, RASGRF2, PPP2R5C, ACBD5, CNST, INPP4B, ZNF41, PCMTD1, BTNL10P

Transcription factor: SOX30 (SRY-box transcription factor 30)
